Gene set: Adipose Multilineage-Differentiating Stress-Enduring cell:Adipose Tissue
Species: Homo sapiens
Database: Enrichr library CellMarker Augmented 2021
Set type: marker genes of a cell type
Resource: http://biocc.hrbmu.edu.cn/CellMarker/

Genes (99):
MFAP4 ACVRL1 ACTA2 CCL2 IGFBP7 SSC5D COL1A1 C1R CRYAB COL1A2 AEBP1 TAGLN GAS6 LMOD1 CDH11 DDR2 FBXL7 COL3A1 EMILIN1 PCDHGA12 MXRA5 PDGFRB COL15A1 PAMR1 SOD3
LRRC32 PODN MYL9 CYGB FAP DPT FIBIN COL4A2 THBS2 LUM ENG ECSCR CXCL12 SPARC OLFML2B FMOD COL5A1 TIMP3 HSPB6 ADAMTS5 COL6A2 POSTN HTRA3 CLEC14A ADAMTS2
OLFML3 C1S ADAMTSL1 ELN MMP14 LDB2 NTM MEDAG ISLR DCN ROBO4 MMP2 COX7A1 C1QTNF5 TEK HTRA1 EFEMP2 DKK3 CNRIP1 COL6A3 COL6A1 TNS2 COL4A1 PRRX1 PCDH18
RHOJ ADGRL4 CSPG4 CD248 BGN PCOLCE ADGRA2 FBLN2 MXRA8 COL5A3 COL16A1 FBN1 ANGPTL2 MRC2 ADAM33 HSPB2 PDGFRA THY1 MRGPRF EHD2 LTBP2 HSPB7 NNMT COL5A2
